Organism: Danio rerio
Source: Alliance of Genome Resources disease annotations
Evidence codes: IEA electronic annotation

Associated genes (1):
- robo1 (roundabout, axon guidance receptor, homolog 1 (Drosophila)): implicated via orthology, IEA based on ROBO1 (Hsa)

Disease: combined or isolated pituitary hormone deficiency 8
A combined pituitary hormone deficiency that has material basis in heterozygous mutation in the ROBO1 gene on chromosome 3p12.
Identifier: DOID:0061018
Synonyms: Combined Pituitary Hormone Deficiency 8; CPHD8
Parent terms: is a autosomal dominant disease; is a combined pituitary hormone deficiency
